GO Molecular Function Annotations 2025
Organism: Homo sapiens
Source: Harmonizome
curated annotations of genes with molecular functions

## histone H2A acetyltransferase activity
Genes: ING3, KAT5, NAA40

## histone phosphatase activity
Genes: EYA1, EYA2, EYA3

## transcription termination site sequence-specific DNA binding
Interacting selectively and non-covalently with a sequence of DNA that promotes termination by RNA polymerase. The transcribed region might be described as a gene, cistron, or operon. (Gene Ontology, GO_0001147)
Genes: SETX, XRN2

## alpha-adrenergic receptor activity
Combining with epinephrine or norepinephrine to initiate a change in cell activity via activation of a G protein, with pharmacological characteristics of alpha-adrenergic receptors. (Gene Ontology, GO_0004936)
Genes: ADRA1A, ADRA1B, ADRA1D, ADRA2A, ADRA2B, ADRA2C

## steroid Delta-isomerase activity
Catalysis of the reaction: a 3-oxo-delta(5)-steroid = a 3-oxo-delta(4)-steroid. (Gene Ontology, GO_0004769)
Genes: GSTA1, HSD3B1, HSD3B2, SH3D19

## mitogen-activated protein kinase p38 binding
Interacting selectively and non-covalently with mitogen-activated protein kinase p38, an enzyme that catalyzes the transfer of phosphate from ATP to hydroxyl side chains on proteins in response to mitogen activation. (Gene Ontology, GO_0048273)
Genes: DUSP10, DUSP16, MAPK14, NFATC1, PRMT1

## platelet-activating factor acetyltransferase activity
Catalysis of the reaction: 1-radyl-2-acyl-sn-glycero-3-phospholipid + 1-alkyl-2-acetyl-sn-glycero-3-phosphocholine = 1-alkyl-2-lyso-sn-glycero-3-phosphocholine + 1-radyl-2-acetyl-sn-glycero-3-phospholipid. (Gene Ontology, GO_0047179)
Genes: LCAT, PAFAH1B2, PAFAH1B3, PAFAH2

## sugar-terminal-phosphatase activity
Catalysis of the reaction: H2O + sugar phosphorylated on the terminal carbon = a sugar + phosphate. (Gene Ontology, GO_0050309)
Genes: G6PC1, G6PC2, G6PC3

## DNA strand exchange activity
Genes: HID1, RAD51

## guanidinobutyrase activity
Genes: AGMAT

## high-affinity IgE receptor activity
Genes: FCER1A

## bisphosphoglycerate 3-phosphatase activity
Catalysis of the reaction: 2,3-diphosphoglycerate + H2O = 2-phospho-D-glycerate + phosphate. (Gene Ontology, GO_0034417)
Genes: MINPP1

## cyclic-GMP-AMP transmembrane transporter activity
Genes: LRRC8A, SLC19A1, SLC46A2

## FAD transmembrane transporter activity
Enables the directed movement of flavin-adenine dinucleotide (FAD) across a membrane into, out of or within a cell, or between cells. FAD forms the coenzyme of the prosthetic group of various flavoprotein oxidoreductase enzymes, in which it functions as an electron acceptor by being reversibly converted to its reduced form. (Gene Ontology, GO_0015230)
Genes: SLC25A17, SLC25A32

## ribonuclease activator activity
Genes: CWF19L1

## L-tryptophan transmembrane transporter activity
Genes: SLC16A10, SLC36A4, SLC7A5

## histone serotonyltransferase activity
Genes: TGM2

## G protein-coupled ADP receptor activity
Genes: P2RY1, P2RY12, P2RY6

## histone H3K36 dimethyltransferase activity
Genes: SETMAR, SMYD3

## RNA dihydrouridine synthase activity
Genes: DUS1L, DUS2, DUS3L, DUS4L

## polyprenol dehydrogenase activity
Genes: DHRSX

## taurine transmembrane transporter activity
Catalysis of the transfer of taurine from one side of the membrane to the other. Taurine (2-aminoethanesulfonic acid) is a sulphur-containing amino acid derivative which is important in the metabolism of fats. (Gene Ontology, GO_0005368)
Genes: SLC16A6, SLC36A1, SLC6A13, SLC6A6

## pre-mRNA intronic pyrimidine-rich binding
Interacting selectively and non-covalently with a pyrimidine-rich (CU-rich) intronic sequence of a pre-messenger RNA (pre-mRNA). (Gene Ontology, GO_0097158)
Genes: ELAVL4, RBM4

## RNA lariat debranching enzyme activity
Catalysis of the hydrolysis of branched RNA structures that contain vicinal 2'-5'- and 3'-5'-phosphodiester bonds at a branch point nucleotide. (Gene Ontology, GO_0008419)
Genes: DBR1

## RNA topoisomerase activity
Genes: TOP3B

## histone H2AR3 methyltransferase activity
Genes: PRMT6

## snRNA methyltransferase activity
Genes: METTL16, THUMPD2

## succinate dehydrogenase activity
Catalysis of the reaction: succinate + acceptor = fumarate + reduced acceptor. (Gene Ontology, GO_0000104)
Genes: SDHA, SDHB

## fatty acid 2-hydroxylase activity
Genes: FA2H

## thiamine phosphate phosphatase activity
Catalysis of the hydrolysis of thiamine phosphate. (Gene Ontology, GO_0042131)
Genes: ACP3

